# fatty acid elongation, saturated fatty acid (GO:0019367)

Organism: Caenorhabditis elegans
Source: WormEnrichr library GO Biological Process GeneRIF
Set type: genes linked to the term through PubMed papers that mention both

Genes (9):
- lpr-1 (Lipocalin domain-containing protein;Lipocln_cytosolic_FA-bd_dom domain-containing protein)
- sbp-1 (Processed sterol regulatory element binding protein sbp-1)
- nhr-49 (NR LBD domain-containing protein;Nuclear hormone receptor family member nhr-49)
- daf-16 (Forkhead box protein O)
- elo-6 (Long chain fatty acid elongase 6)
- tcer-1 (Transcription elongation regulator 1;WW domain-containing protein)
- pept-1 (Peptide transporter family 1)
- elo-5 (Long chain fatty acid elongase 5)
- elo-2 (Long chain fatty acid elongase 2)
